RNA polymerase III type 1 promoter sequence-specific DNA binding
Gallus gallus, Gene Ontology annotations

Binding to a sequence of DNA that is a part of a type 1 promoter that controls transcription by RNA polymerase III. Type 1 promoters are found in 5S rRNA genes, downstream of the transcription start site within the sequence of the mature RNA, and require TFIIIA for recognition.

Identifier: GO:0001002
Parent terms: is a RNA polymerase III cis-regulatory region sequence-specific DNA binding; is a 5S rDNA binding
Aspect: molecular function
Evidence codes: IBA biological aspect of ancestor; IEA electronic annotation

Genes annotated directly (3):
- GTF3C2 (general transcription factor IIIC subunit 2): contributes to, IBA
- MAF1 (MAF1 homolog, negative regulator of RNA polymerase III): enables, IEA
- MTOR (mechanistic target of rapamycin): enables, IEA
